GO term: glutaminyl-tRNA synthase (glutamine-hydrolyzing) activity
Species: Xenopus tropicalis
Database: Gene Ontology annotations
Description: Catalysis of the reaction: L-glutamine + glutamyl-tRNA(Gln) + ATP = L-glutamate + glutaminyl-tRNA(Gln) + phosphate + ADP.
Identifier: GO:0050567
Parent terms: is a carbon-nitrogen ligase activity, with glutamine as amido-N-donor; is a catalytic activity, acting on a tRNA
Aspect: molecular function
Evidence codes: IBA biological aspect of ancestor; IEA electronic annotation

Genes annotated directly (3):
- gatb (glutamyl-tRNA(Gln) amidotransferase, subunit B): enables, IEA | contributes to, IBA
- gatc (glutamyl-tRNA(Gln) amidotransferase, subunit C): enables, IEA
- qrsl1 (QRSL1, glutaminyl-tRNA amidotransferase subunit A): enables, IEA
